# Acromicric dysplasia

Organism: Homo sapiens
Source: Enrichr library Rare Diseases GeneRIF ARCHS4 Predictions
Set type: genes associated with a disease
Resource: https://www.ncbi.nlm.nih.gov/gene/about-generif

Genes (200):
ABL1, ACTN1, ADAMTS12, ADAMTS2, ADAMTSL1, ADGRA2, AEBP1, AFAP1, ALPK2, ANKRD52, ANXA6, ARFGAP1, ARHGEF17, ATN1, ATP2B4, ATP8B2, BCAR1, BCL9L, BGN, BMP1, C1R, CALD1, CAVIN1, CCDC80, CCN2,
CD151, CD248, CD81, CDC42BPB, CDH11, CHPF, CHPF2, CIC, CKAP4, CLIC4, CNOT12, COL12A1, COL16A1, COL18A1, COL1A1, COL1A2, COL3A1, COL4A2, COL5A1, COL5A2, COL6A1, COL6A2, COL6A3, COPZ2, CREB3L1,
CRIM1, CYB5R3, DDR2, EFEMP2, EHD2, ELN, EMILIN1, ENG, EVC, EXT1, FAM20C, FBLN2, FBLN5, FKBP10, FLNA, FN1, FOXC2, FRMD6, FSTL1, GAA, GALNT10, GAS6, GNAI2, GPC1, H6PD,
HDAC7, HDLBP, HEG1, HSPG2, HTRA1, IGFBP4, IGFBP7, INF2, INPPL1, ISLR, ITGA11, ITGB1, ITGB5, ITGBL1, JCAD, KANK2, KIRREL1, LAMA2, LAMA4, LAMB1, LAMB2, LAMC1, LAMP1, LASP1, LMF2,
LMNA, LOX, LOXL1, LOXL2, LRP1, LRP10, LTBP1, LTBP2, MAN2B2, MARVELD1, MEGF6, MGAT1, MICAL2, MMP14, MMP2, MRC2, MXRA7, MXRA8, MYH9, MYL9, MYO1C, MYOF, NAGLU, NCKAP5L, NCOR2,
NDST1, NEK7, NFATC4, NIBAN2, NID1, NID2, NTN4, NUCB1, P3H3, PACS1, PARVA, PCOLCE, PDGFRB, PDLIM7, PHLDB1, PIP5K1C, PLEKHM2, PLOD1, PLXNB2, PLXND1, PNPLA6, POFUT2, PPP1R12C, PRRX1, PTK7,
PXDC1, PXDN, RAB11FIP5, RCN3, RECK, RP11-958N24.1, RPS6KA2, RRAS, RRBP1, SCARF2, SDF4, SEC61A1, SELENON, SERPINH1, SH3PXD2A, SKI, SLC12A4, SLC38A10, SLC39A13, SLC39A7, SLIT3, SNX33, SORBS3, SPARC, SSC5D,
SYDE1, TAGLN, TAOK2, TBC1D2B, TFE3, THBS2, TIMP2, TLN1, TMEM184B, TMEM259, TNRC18, TNS2, TNS3, TPM4, TRAM2, TSPAN4, TTYH3, VASN, WDR1, ZBTB4, ZC3H7B, ZCCHC24, ZNF469, ZSWIM8, ZYX
